# Loss of Nlp from mitotic centrosomes

Organism: Rattus norvegicus
Source: Reactome, Enrichment Map gene sets
Note: members projected from human orthologs

Genes (66):
Actr1a Akap9 Alms1 Ccp110 Cdk1 Cdk5rap2 Cep131 Cep135 Cep152 Cep164 Cep192 Cep250 Cep290 Cep41 Cep43 Cep57 Cep63 Cep70 Cep72 Cep76 Cep78 Cetn2 Ckap5 Clasp1 Cpap
Csnk1d Csnk1e Dctn1 Dctn2 Dctn3l1 Dync1h1 Dync1i2 Dynll1 Haus1 Haus4 Haus5 Haus6 Haus7 Haus8 Hsp90aa1 Mapre1 Nde1 Nedd1 Nek2l1 Ninl Odf2 Ofd1 Pafah1b1 Pcm1 Pcnt
Plk1 Plk4 Ppp2r1a Prkaca Prkar2b Sdccag8 Sfi1 Ssna1 Tuba1a Tuba4a Tubb4a Tubb4b Tubb5 Tubg1 Ywhae Ywhag

Identifier: R-RNO-380259.1
